# Cyclothiazide Action Pathway

Organism: Mus musculus
Source: SMPDB, Enrichment Map gene sets
Note: members projected from human orthologs

Genes (27):
- Atp1a1 (ATPase, Na+/K+ transporting, alpha 1 polypeptide)
- Atp1a2 (ATPase, Na+/K+ transporting, alpha 2 polypeptide)
- Atp1a3 (ATPase, Na+/K+ transporting, alpha 3 polypeptide)
- Atp1b1 (ATPase, Na+/K+ transporting, beta 1 polypeptide)
- Atp1b2 (ATPase, Na+/K+ transporting, beta 2 polypeptide)
- Atp1b3 (ATPase, Na+/K+ transporting, beta 3 polypeptide)
- Clcnkb (chloride channel, voltage-sensitive Kb)
- Nr3c2 (nuclear receptor subfamily 3, group C, member 2)
- Scnn1a (sodium channel, nonvoltage-gated 1 alpha)
- Scnn1b (sodium channel, nonvoltage-gated 1 beta)
- Scnn1g (sodium channel, nonvoltage-gated 1 gamma)
- Slc12a1 (solute carrier family 12, member 1)
- Slc12a3 (solute carrier family 12, member 3)
- Slc12a6 (solute carrier family 12, member 6)
- Slc14a2 (solute carrier family 14 (urea transporter), member 2)
- Slc1a1 (solute carrier family 1 (neuronal/epithelial high affinity glutamate transporter, system Xag), member 1)
- Slc22a2 (solute carrier family 22 (organic cation transporter), member 2)
- Slc22a6 (solute carrier family 22 (organic anion transporter), member 6)
- Slc38a4 (solute carrier family 38, member 4)
- Slc3a1 (solute carrier family 3, member 1)
- Slc3a2 (solute carrier family 3 (activators of dibasic and neutral amino acid transport), member 2)
- Slc6a20a (solute carrier family 6 (neurotransmitter transporter), member 20A)
- Slc7a5 (solute carrier family 7 (cationic amino acid transporter, y+ system), member 5)
- Slc7a6 (solute carrier family 7 (cationic amino acid transporter, y+ system), member 6)
- Slc7a7 (solute carrier family 7 (cationic amino acid transporter, y+ system), member 7)
- Slc7a8 (solute carrier family 7 (cationic amino acid transporter, y+ system), member 8)
- Slc7a9 (solute carrier family 7 (cationic amino acid transporter, y+ system), member 9)

Identifier: SMP0000103
